# purine nucleoside catabolic process

Organism: Escherichia coli K-12
Source: Gene Ontology annotations
Aspect: biological process
Evidence codes: IBA biological aspect of ancestor; IDA direct assay; IMP mutant phenotype

The chemical reactions and pathways resulting in the breakdown of purine nucleoside, one of a family of organic molecules consisting of a purine base covalently bonded to a sugar ribose (a ribonucleoside) or deoxyribose (a deoxyribonucleoside).

Genes annotated directly (5):
- deoD (purine nucleoside phosphorylase): acts upstream of or within, IMP PMID:1089630 | involved in, IBA
- rihA (pyrimidine-specific ribonucleoside hydrolase RihA): involved in, IBA
- rihB (pyrimidine-specific ribonucleoside hydrolase RihB): involved in, IBA
- rihC (ribonucleoside hydrolase RihC): involved in, IBA
- xapA (xanthosine phosphorylase): involved in, IDA PMID:10400599; IDA PMID:15808857; IDA PMID:17151449; IDA PMID:3042752; 1 more

Further genes annotated to more specific terms (2):
mtn add

Identifier: GO:0006152
Synonyms: purine nucleoside breakdown; purine nucleoside catabolism; purine nucleoside degradation
Parent terms: is a nucleoside catabolic process; is a purine nucleoside metabolic process; is a purine-containing compound catabolic process
Child terms with annotated genes: purine deoxyribonucleoside catabolic process (2); purine ribonucleoside catabolic process (2)
